Disease: frontometaphyseal dysplasia
Species: Rattus norvegicus
Database: Alliance of Genome Resources disease annotations
Description: An otopalatodigital syndrome spectrum disorder characterized by abnormal ossification and skeletal patterning of the axial and appendicular skeleton, facial dysmorphism, urogenital anomalies, and hearing loss.
Identifier: DOID:0111785
Synonyms: FMD
Parent terms: is a otopalatodigital syndrome spectrum disorder
Child terms with annotated genes: frontometaphyseal dysplasia 1 (1); frontometaphyseal dysplasia 2 (1)
Evidence codes: IEA electronic annotation

Associated genes (1):
- Map3k7 (mitogen activated protein kinase kinase kinase 7): implicated via orthology, IEA based on MAP3K7 (Hsa)

Further genes annotated to more specific terms (1):
Flna
